Transcription factor: HOXC5 (homeobox C5)
Species: Homo sapiens
Database: ChEA3 tissue library, urinary
Content: genes co-expressed with the factor in samples of this tissue

Co-expressed genes (300):
HOXC6, HOXC4, PLPPR3, HOXA5, ARHGAP33, ECEL1, CDH24, UNCX, MMP23B, SHISA8, COL9A2, CNTFR, HOXB5, B4GALNT4, HOXD10, REC8, HOXD9, EYA1, PIANP, HOXC8, HOXC9, SHD, MIB2, ANO8, ST8SIA2,
C20orf96, SIX2, COL13A1, SIX5, C1QTNF4, SCX, PAX2, HOXC10, ELAVL4, HOXA4, ATXN7L2, H2BW2, PCBP4, KCNN1, AKAP8L, ROR2, UBALD1, MAGED4B, BRSK1, COL2A1, BGLAP, GPR173, ZSCAN1, ATAT1, FBN3,
SOBP, MEOX1, HOXA2, PRRT2, PTOV1, NR2F1, CITED1, NPAS4, NNAT, TRPM5, PABPN1, CCDC154, GNB3, SLIT1, HOXD11, HOXD4, BMPER, FGF17, SMARCD3, AGER, COL9A1, PTMS, CES5AP1, DMRT3, CHRNA7,
GABBR1, TTC28, AC009336.19, CCDC74B, SCNN1D, MEF2B, HOXA3, AL513523.1, AL513523.2, IZUMO4, DISP3, MSI1, MATCAP1, HEXD, MDK, SSBP4, RP11-57G22.1, EVL, GDNF, LYPD1, SRF, NOVA1, SAMD11, SSBP3, C2CD4C,
TSPOAP1, SHC2, HOXB6, RRP7BP, PLA2G4B, RP11-129O7.2, UNK, OR51A7, PCED1A, DLG4, DMPK, IP6K2, MEX3A, MXD3, RHPN1, PCDH15, CRTC1, RP11-1212A22.4, OR51A3P, BAHCC1, KCNH2, ATN1, TNFRSF25, EBF4, CACNB1,
SPSB4, AUTS2, GTF2IRD1, CLASRP, SEPTIN6, RTL5, CHRNA1, ADGRL1, MRPS21P7, MEIS2, DPYSL4, EFS, ITGA8, LPAR2, TMEM100, MEIS1, PLEKHG2, BOC, TRABD2B, BCL7A, PLEKHG4B, SYNGAP1, RP11-261B23.1, MAP2K7, RP11-524C21.1,
SLC22A17, OR52R1, COL11A2, NLGN2, RP11-213G2.5, RPS27P25, CTD-2521M24.13, DTX3, NPIPP1, GIGYF1, USP42, MFAP2, RP11-261B23.2, LUC7L3, RP13-395E19.4, PCDHGC3, MEIS3, TSC2, FGD1, RSPO1, CDH20, PRR36, IL11RA, TRDN, TGIF2,
CACNB3, ZNF423, STOX2, CDH15, UNC5C, COL26A1, NFATC4, MPP3, KMT5C, MAMSTR, MPPED1, LUC7L, CDK10, ZMAT4, SRRT, JUND, ZNF821, TTC24, FTH1P6, ZNF385C, PDCD7, RCOR2, NUP58P1, ST6GALNAC4P1, UNC5B,
CCT8L1P, VSTM2B, CROCC, LY6H, CDK11B, PRSS50, FAM156B, RP13-395E19.2, ZNF362, ZNF516, SMO, ADAMTS10, TBKBP1, MMP26, WASF3, ADM5, GAPDHP66, FAM193B, FO538757.1, ULK1, TMEM240, CH17-5A7.1, RTF1, PI4KAP2, NPIPA1,
CHRND, ANKRD13B, OR6V1, UPF3A, B4GALNT3, CHTF18, ATG4B, TCF7L1, SPSB3, TEAD2, TMEM178A, IKZF4, DENND5B, TRIM45, IGDCC3, CENPT, LRCH4, RP13-608F4.5, PPP2R3B, NKAIN3, NR2F2, SPPL2B, OBP2A, SEMA6C, EGFL8,
DXO, NPIPA7, FAM171A2, DYRK1B, CEP164, RP11-96L14.8, CBX8, UPF3B, RNF44, KNDC1, ARGLU1, EFNB3, RFX1, FIZ1, NAB2, BRICD5, INTS15, SMARCA4, WASHC1, RP11-579O24.1, ANKRD11, YJU2B, OR7E28P, ACIN1, DBN1,
CHST1, ADAMTS13, ELOBP4, CEP131, ADGRG2, APBB3, CTD-2369P2.12, LRRC4B, RP11-231C14.4, NSUN5P2, EHMT2, AC138969.4, RP11-440D17.2, KDM2B, CTC-563A5.4, NCAM1, RPS26P11, TTF1, C1QTNF12, PACS2, CORO6, DPP10, FAIM2, RP11-631M6.2, REM2
